CEBPZ (CCAAT enhancer binding protein zeta)
Homo sapiens, TransmiR v3, ChIP-seq

Level 1: binding at a predicted promoter (6):
- hsa-mir-3909
- hsa-mir-640
- hsa-mir-663a
- hsa-mir-4999
- hsa-mir-6721
- hsa-mir-6877

Level 2: binding at a promoter supported by high-throughput data (20):
hsa-mir-4479, hsa-mir-3162, hsa-mir-3618, hsa-mir-6762, hsa-mir-3940, hsa-mir-7113, hsa-mir-4461, hsa-mir-6833, hsa-mir-4691, hsa-mir-1306, hsa-mir-5088, hsa-mir-638, hsa-mir-4485, hsa-mir-148b, hsa-mir-4517, hsa-mir-637, hsa-mir-6793, hsa-mir-4748, hsa-mir-769, hsa-mir-6791
